# galactosylgalactosylglucosylceramide beta-D-acetylgalactosaminyltransferase activity

Organism: Canis lupus familiaris
Source: Gene Ontology annotations
Aspect: molecular function
Evidence codes: IEA electronic annotation

Catalysis of the reaction: UDP-N-acetyl-D-galactosamine + alpha-D-galactosyl-(1->4)-beta-D-galactosyl-(1->4)-beta-D-glucosylceramide = UDP + beta-N-acetyl-D-galactosaminyl-(1->3)-alpha-D-galactosyl-(1->4)-beta-D-galactosyl-(1->4)-beta-D-glucosylceramide.

Genes annotated directly (1):
- B3GALNT1 (beta-1,3-N-acetylgalactosaminyltransferase 1): enables, IEA

Identifier: GO:0047273
Synonyms: globotriosylceramide beta-1,6-N-acetylgalactosaminyltransferase activity
Parent terms: is a acetylgalactosaminyltransferase activity
